GO term: adenosine kinase activity
Species: Aspergillus nidulans FGSC A4
Database: Gene Ontology annotations
Description: Catalysis of the reaction: ATP + adenosine = ADP + AMP.
Identifier: GO:0004001
Synonyms: adenosine 5-phosphotransferase activity
Parent terms: is a nucleoside kinase activity
Aspect: molecular function
Evidence codes: IBA biological aspect of ancestor; IEA electronic annotation

Genes annotated directly (1):
- ANIA_02272 (adenosine kinase): enables, IBA; IEA
